GOBP_RESPONSE_TO_ACETALDEHYDE
Mus musculus, MSigDB 2026.2.Mm, GO biological process

response to acetaldehyde

Exact source: GO:1905640

Members (5):
- Col1a1 (collagen, type I, alpha 1)
- Actg2 (actin, gamma 2, smooth muscle, enteric)
- Tgfb1 (transforming growth factor, beta 1)
- Timp1 (tissue inhibitor of metalloproteinase 1)
- Prss2 (serine protease 2)
